# nuclear pore

Organism: Homo sapiens
Source: Harmonizome dataset GO Cellular Component Annotations 2015
Set type: cellular component

Any of the numerous similar discrete openings in the nuclear envelope of a eukaryotic cell, where the inner and outer nuclear membranes are joined. (Gene Ontology, GO_0005643)

Genes (61):
- NUP155 (nucleoporin 155)
- RAN (RAN, member RAS oncogene family)
- GLE1 (GLE1 RNA export mediator)
- EIF5AL1 (eukaryotic translation initiation factor 5A like 1)
- RANBP17 (RAN binding protein 17)
- NUP54 (nucleoporin 54)
- TMEM33 (transmembrane protein 33)
- IPO5 (importin 5)
- NUP214 (nucleoporin 214)
- NUP205 (nucleoporin 205)
- NXT1 (nuclear transport factor 2 like export factor 1)
- KPNA3 (karyopherin subunit alpha 3)
- NUP93 (nucleoporin 93)
- NXF1 (nuclear RNA export factor 1)
- SNUPN (snurportin 1)
- DDX19B (DEAD-box helicase 19B)
- NUTF2 (nuclear transport factor 2)
- ENY2 (ENY2 transcription and export complex 2 subunit)
- AAAS (aladin WD repeat nucleoporin)
- NUP210 (nucleoporin 210)
- KPNA1 (karyopherin subunit alpha 1)
- NDC1 (NDC1 transmembrane nucleoporin)
- PIK3R4 (phosphoinositide-3-kinase regulatory subunit 4)
- MCM3AP (minichromosome maintenance complex component 3 associated protein)
- NUP188 (nucleoporin 188)
- NUP42 (nucleoporin 42)
- NUP98 (nucleoporin 98 and 96 precursor)
- MAD1L1 (mitotic arrest deficient 1 like 1)
- RANBP2 (RAN binding protein 2)
- IPO7 (importin 7)
- NUP62 (nucleoporin 62)
- MX2 (MX dynamin like GTPase 2)
- NUP58 (nucleoporin 58)
- NUP62CL (nucleoporin 62 C-terminal like)
- NUP35 (nucleoporin 35)
- AHCTF1 (AT-hook containing transcription factor 1)
- RGPD8 (RANBP2 like and GRIP domain containing 8)
- SENP2 (SUMO specific peptidase 2)
- NUP107 (nucleoporin 107)
- MAD2L1 (mitotic arrest deficient 2 like 1)
- EIF5A2 (eukaryotic translation initiation factor 5A2)
- SUMO1 (small ubiquitin like modifier 1)
- KPNB1 (karyopherin subunit beta 1)
- POM121 (POM121 transmembrane nucleoporin)
- IPO4 (importin 4)
- DDX19A (DEAD-box helicase 19A)
- AGFG1 (ArfGAP with FG repeats 1)
- EIF5A (eukaryotic translation initiation factor 5A)
- TPR (translocated promoter region, nuclear basket protein)
- NUP50 (nucleoporin 50)
- NUP153 (nucleoporin 153)
- NUP133 (nucleoporin 133)
- XPOT (exportin for tRNA)
- MYO1C (myosin IC)
- TNKS (tankyrase)
- RAE1 (ribonucleic acid export 1)
- XPO7 (exportin 7)
- RANGAP1 (Ran GTPase activating protein 1)
- MVP (major vault protein)
- NUP88 (nucleoporin 88)
- NUP160 (nucleoporin 160)

Link: http://amigo.geneontology.org/amigo/term/GO:0005643
